# Natural killer T cells

Organism: Mus musculus
Source: PanglaoDB
Organ: Immune system
Germ layer: Mesoderm

Canonical markers (24):
- Cd44 (CD44 antigen)
- Cxcr4 (C-X-C motif chemokine receptor 4)
- Egr1 (early growth response 1)
- Gata3 (GATA binding protein 3)
- Gzmb (granzyme B)
- Il12rb1 (interleukin 12 receptor, beta 1)
- Il12rb2 (interleukin 12 receptor, beta 2)
- Il17ra (interleukin 17 receptor A)
- Il2rb (interleukin 2 receptor, beta chain)
- Itgb2 (integrin beta 2)
- Klrb1 (killer cell lectin-like receptor subfamily B member 1)
- Map3k8 (mitogen-activated protein kinase kinase kinase 8)
- Ncam1 (neural cell adhesion molecule 1)
- Nr4a1 (nuclear receptor subfamily 4, group A, member 1)
- Prf1 (perforin 1 (pore forming protein))
- Rora (RAR-related orphan receptor alpha)
- S1pr1 (sphingosine-1-phosphate receptor 1)
- Slamf7 (SLAM family member 7)
- Styk1 (serine/threonine/tyrosine kinase 1)
- Tbx21 (T-box 21)
- Tcf7 (transcription factor 7, T cell specific)
- Tnfrsf8 (tumor necrosis factor receptor superfamily, member 8)
- Zbtb16 (zinc finger and BTB domain containing 16)
- Zfp683 (zinc finger protein 683)
